GO term: cell wall biogenesis
Species: Saccharomyces cerevisiae S288C
Database: Gene Ontology annotations
Description: A cellular process that results in the biosynthesis of constituent macromolecules, assembly, and arrangement of constituent parts of a cell wall. Includes biosynthesis of constituent macromolecules, such as proteins and polysaccharides, and those macromolecular modifications that are involved in synthesis or assembly of the cellular component. A cell wall is the rigid or semi-rigid envelope lying outside the cell membrane of plant, fungal and most prokaryotic cells, maintaining their shape and protecting them from osmotic lysis.
Identifier: GO:0042546
Parent terms: is a cellular component biogenesis; is a cell wall organization or biogenesis
Child terms with annotated genes: fungal-type cell wall biogenesis (80); cell wall macromolecule biosynthetic process (31); spore wall biogenesis (51); cell wall assembly (53)
Aspect: biological process
Evidence codes: IEA electronic annotation; IMP mutant phenotype

Genes annotated directly (4):
- KRE9 (Kre9p): involved in, IEA
- NAG1 (Nag1p): involved in, IMP PMID:18310357
- KNH1 (Knh1p): involved in, IEA
- SMI1 (Smi1p): involved in, IEA

Further genes annotated to more specific terms (96):
- ACT1 (actin)
- ADY3 (Ady3p)
- AMA1 (Ama1p)
- ANP1 (Anp1p)
- ARP2 (actin-related protein 2)
- CDA1 (chitin deacetylase CDA1)
- CDA2 (chitin deacetylase CDA2)
- CHS3 (chitin synthase CHS3)
- CHS5 (Chs5p)
- CRR1 (putative glycosylase)
- CWH41 (mannosyl-oligosaccharide glucosidase)
- DCW1 (putative mannan endo-1,6-alpha-mannosidase)
- DFG5 (putative mannan endo-1,6-alpha-mannosidase)
- DIT1 (Dit1p)
- DIT2 (putative cytochrome P450)
- DON1 (Don1p)
- DTR1 (Dtr1p)
- END3 (End3p)
- EXG1 (glucan 1,3-beta-glucosidase)
- EXG2 (glucan exo-1,3-beta-glucosidase)
- FKS1 (1,3-beta-D-glucan synthase)
- FKS3 (putative 1,3-beta-D-glucan synthase)
- FLC1 (flavin adenine dinucleotide transporter)
- FLC2 (flavin adenine dinucleotide transporter FLC2)
- GAS1 (1,3-beta-glucanosyltransferase GAS1)
- GAS2 (1,3-beta-glucanosyltransferase)
- GAS3 (putative 1,3-beta-glucanosyltransferase)
- GAS4 (1,3-beta-glucanosyltransferase)
- GAS5 (1,3-beta-glucanosyltransferase)
- GIP1 (protein phosphatase regulator GIP1)
- GON7 (chromatin DNA-binding EKC/KEOPS complex subunit GON7)
- GSC2 (1,3-beta-glucan synthase GSC2)
- GTB1 (Gtb1p)
- HOC1 (alpha-1,6-mannosyltransferase)
- IRC18 (Irc18p)
- KAR2 (Hsp70 family ATPase KAR2)
- KDX1 (putative protein kinase KDX1)
- KRE2 (alpha-1,2-mannosyltransferase KRE2)
- KRE5 (Kre5p)
- KTR2 (mannosyltransferase KTR2)
- LDO16 (Ldo16p)
- LDS1 (Lds1p)
- LDS2 (Lds2p)
- LOH1 (Loh1p)
- MNN10 (alpha-1,6-mannosyltransferase)
- MNN11 (alpha-1,6-mannosyltransferase)
- MNN2 (alpha-1,2-mannosyltransferase MNN2)
- MNN5 (alpha-1,2-mannosyltransferase MNN5)
- MNN9 (mannosyltransferase complex subunit MNN9)
- MRX18 (17-beta-hydroxysteroid dehydrogenase-like protein)
- MUM3 (Mum3p)
- OSW1 (Osw1p)
- OSW2 (Osw2p)
- OSW7 (Osw7p)
- PBR1 (putative oxidoreductase)
- PFS1 (Pfs1p)
- PKC1 (protein kinase C)
- PMI40 (mannose-6-phosphate isomerase PMI40)
- PMT1 (dolichyl-phosphate-mannose-protein mannosyltransferase PMT1)
- PMT2 (dolichyl-phosphate-mannose-protein mannosyltransferase PMT2)
- PSA1 (mannose-1-phosphate guanylyltransferase)
- QDR1 (multidrug transporter)
- QDR3 (Qdr3p)
- RHO1 (Rho family GTPase RHO1)
- RIM101 (alkaline-responsive transcriptional regulator RIM101)
- RIM21 (Rim21p)
- ROT1 (Rot1p)
- ROT2 (glucan 1,3-alpha-glucosidase ROT2)
- RPI1 (Rpi1p)
- RPS9A (40S ribosomal protein uS4 RPS9A)
- RRT12 (Rrt12p)
- RRT8 (Rrt8p)
- SHE10 (She10p)
- SLT2 (mitogen-activated serine/threonine-protein kinase SLT2)
- SMK1 (mitogen-activated protein kinase SMK1)
- SNF1 (AMP-activated serine/threonine-protein kinase catalytic subunit SNF1)
- SPO73 (Spo73p)
- SPO75 (Spo75p)
- SPO77 (Spo77p)
- SPR1 (glucan 1,3-beta-glucosidase)
- SPS1 (putative serine/threonine protein kinase SPS1)
- SPS100 (Sps100p)
- SPS2 (Sps2p)
- SPS22 (Sps22p)
- SSP1 (Ssp1p)
- SSP2 (Ssp2p)
- SWM1 (Swm1p)
- TEP1 (putative phosphatidylinositol-3,4,5-trisphosphate 3-phosphatase)
- UTH1 (SUN family protein UTH1)
- VAN1 (Van1p)
- VMA9 (H(+)-transporting V0 sector ATPase subunit e)
- VPS54 (Vps54p)
- YEH2 (sterol esterase)
- YGP1 (Ygp1p)
- YUR1 (mannosyltransferase YUR1)
- YVH1 (tyrosine protein phosphatase YVH1)
